# reduction of food intake in response to dietary excess

Organism: Canis lupus familiaris
Source: Gene Ontology annotations
Aspect: biological process
Evidence codes: IBA biological aspect of ancestor; IEA electronic annotation

An eating behavior process whereby detection of a dietary excess results in a decrease in intake of nutrients.

Genes annotated directly (2):
- CNTN2 (contactin 2): involved in, IEA
- GDF15 (growth differentiation factor 15): involved in, IBA; IEA

Identifier: GO:0002023
Parent terms: is a eating behavior; part of response to dietary excess
